Organism: Sus scrofa
Source: Gene Ontology annotations
Aspect: biological process
Evidence codes: IEA electronic annotation

Genes annotated directly (1):
- TMED2 (transmembrane p24 trafficking protein 2): involved in, IEA

Further genes annotated to more specific terms (1):
- INSIG1 (insulin induced gene 1)

GO term: regulation of cargo loading into COPII-coated vesicle
Any process that modulates the frequency, rate or extent of cargo loading into COPII-coated vesicle.
Identifier: GO:1901301
Synonyms: regulation of cargo loading into COPII vesicle; regulation of cargo selection into COPII-coated vesicle
Parent terms: is a regulation of intracellular transport
Regulates: regulates COPII-coated vesicle cargo loading
Child terms with annotated genes: negative regulation of cargo loading into COPII-coated vesicle (1)
